Organism: Homo sapiens
Source: Gene Ontology annotations
Aspect: biological process
Evidence codes: IDA direct assay; IEA electronic annotation; IMP mutant phenotype; TAS traceable author statement

Genes annotated directly (3):
- MAPT (microtubule associated protein tau): involved in, IMP (occurs in hippocampal pyramidal neuron; has input FYN; has target end location postsynaptic density) PMID:20655099
- NLGN2 (neuroligin 2): acts upstream of or within, IDA PMID:24613359 | involved in, IEA
- WNT5A (Wnt family member 5A): involved in, TAS (part of synapse assembly) PMID:24449494

Further genes annotated to more specific terms (2):
- DVL1 (dishevelled segment polarity protein 1)
- WNT7A (Wnt family member 7A)

GO term: positive regulation of protein localization to synapse
Any process that activates or increases the frequency, rate or extent of protein localization to synapse.
Identifier: GO:1902474
Synonyms: positive regulation of protein localisation to synapse; up regulation of protein localisation to synapse; up regulation of protein localization to synapse; up-regulation of protein localisation to synapse; up-regulation of protein localization to synapse; upregulation of protein localisation to synapse
Parent terms: is a regulation of protein localization to synapse; is a positive regulation of protein localization
Regulates: positively regulates protein localization to synapse
Child terms with annotated genes: positive regulation of protein localization to presynapse (2)
